Organism: Gallus gallus
Source: miRDB v6.0
Method: targets predicted by MirTarget, scored from 50 to 100; a score above 80 is most likely real

Predicted targets, score 80 to 90 (43):
ADGRL2, AFF3, ATG16L2, BRCA1, BTBD11, CAMK1D, CLOCK, CTNND1, DPYSL2, DUSP26, ELF3, GJB3, JMJD6, KIRREL1, LIMD2, LRATD1, LRRC75A, LZTS3, MBNL3, MYEF2, MYPN, NECAB3, NKAIN1, PLEKHJ1, PROX1,
PTTG1IP2, RERG, RFLNA, RGS14, RIMS4, RPRD1B, SKI, SLC43A2, SLC8A3, SMG7, SRF, STUM, SYT1, TENM1, TJP2, TLN1, TMEM132E, WDR11

Predicted targets, score 90 to 100 (14):
BCL11A, PPP3R1, SEC14L1, CCNI, SEPTIN4, ABCA3, LARP1, VSX2, GRM2, KIF13B, INO80, SH3KBP1, PAX7, NATD1

Transcript models since retired from RefSeq, score 80 or more (30):
XM_001233622, XM_004942018, XM_015277863, XM_015278191, XM_015279013, XM_015280242, XM_015280245, XM_015280246, XM_015280247, XM_015283621, XM_015287275, XM_015287276, XM_015287278, XM_015287280, XM_015287281, XM_015290526, XM_015291493, XM_015291494, XM_015292067, XM_015293331, XM_015296828, XM_015296829, XM_015297570, XM_015297571, XM_015297572,
XM_015299562, XM_015299563, XM_015299565, XM_414415, XM_417344

microRNA: gga-miR-1587
